hsa-miR-595
Homo sapiens, Harmonizome dataset MiRTarBase microRNA Targets

microRNA 595. microRNAs (miRNAs) are short (20-24 nt) non-coding RNAs that are involved in post-transcriptional regulation of gene expression in multicellular organisms by affecting both the stability and translation of mRNAs. miRNAs are transcribed by RNA polymerase II as part of capped and polyadenylated primary transcripts (pri-miRNAs) that can be either protein-coding or non-coding. The primary transcript is cleaved by the Drosha ribonuclease III enzyme to produce an approximately 70-nt stem-loop precursor miRNA (pre-miRNA), which is further cleaved by the cytoplasmic Dicer ribonuclease to generate the mature miRNA and antisense miRNA star (miRNA*) products. The mature miRNA is incorporated into a RNA-induced silencing complex (RISC), which recognizes target mRNAs through imperfect base pairing with the miRNA and most commonly results in translational inhibition or destabilization of the target mRNA. The RefSeq represents the predicted microRNA stem-loop. [provided by RefSeq, Sep 2009] (NCBI Entrez Gene Database, 693180)

Link: http://mirtarbase.mbc.nctu.edu.tw/php/detail.php?mirtid=MIRT006685
Set type: microRNA
Association: target gene-microRNA associations from low-throughput or high-throughput microRNA targeting studies
Measurement: association by data aggregation

Genes (1):
PARD6A
